Organism: Xenopus laevis
Source: Alliance of Genome Resources disease annotations
Evidence codes: IEA electronic annotation

Associated genes (4):
- myc.L (MYC proto-oncogene, bHLH transcription factor L homeolog): marker via orthology, IEA based on MYC (Hsa)
- myc.S (MYC proto-oncogene, bHLH transcription factor S homeolog): marker via orthology, IEA based on MYC (Hsa)
- smarcb1.L (SWI/SNF related BAF chromatin remodeling complex subunit B1 L homeolog): implicated via orthology, IEA based on SMARCB1 (Hsa)
- smarcb1.S (SWI/SNF related BAF chromatin remodeling complex subunit B1 S homeolog): implicated via orthology, IEA based on SMARCB1 (Hsa)

Further genes annotated to more specific terms (2):
- gpc3.S (glypican 3 S homeolog)
- gpc3.L (glypican 3 L homeolog)

Disease: rhabdoid cancer
A childhood kidney neoplasm that is located in the kidney, liver, muscle, heart, lung, soft tissues, skin and central nervous system.
Identifier: DOID:3672
Synonyms: malignant rhabdoid tumour; rhabdoid sarcoma; rhabdoid tumor; rhabdoid tumors
Parent terms: is a childhood kidney cancer; is a Complex and Mixed Neoplasms
Child terms with annotated genes: atypical teratoid rhabdoid tumor (2)
